Organism: Homo sapiens
Source: GeneSigDB
Tissue: Stem Cell
Study organism: Human
Platform: Affymetrix Tiling array
Source paper: PMID 19190338, Table11

Genes (32):
- RRM2B (ribonucleotide reductase regulatory TP53 inducible subunit M2B)
- SPATA18 (spermatogenesis associated 18)
- CDKN1A (cyclin dependent kinase inhibitor 1A)
- GADD45A (growth arrest and DNA damage inducible alpha)
- RETREG1 (reticulophagy regulator 1)
- IGFBP7 (insulin like growth factor binding protein 7)
- PTP4A1 (protein tyrosine phosphatase 4A1)
- GDF15 (growth differentiation factor 15)
- TNFRSF10B (TNF receptor superfamily member 10b)
- TIGAR (TP53 induced glycolysis regulatory phosphatase)
- FAS (Fas cell surface death receptor)
- AEN (apoptosis enhancing nuclease)
- PSTPIP2 (proline-serine-threonine phosphatase interacting protein 2)
- CYP4F2 (cytochrome P450 family 4 subfamily F member 2)
- FDXR (ferredoxin reductase)
- SULF2 (sulfatase 2)
- PHLDA3 (pleckstrin homology like domain family A member 3)
- TP53INP1 (tumor protein p53 inducible nuclear protein 1)
- TFDP1 (transcription factor Dp-1)
- GSN (gelsolin)
- DCP1B (decapping mRNA 1B)
- DDB2 (damage specific DNA binding protein 2)
- ZMAT3 (zinc finger matrin-type 3)
- BBC3 (BCL2 binding component 3)
- PTPRN2 (protein tyrosine phosphatase receptor type N2)
- HHAT (hedgehog acyltransferase)
- ALOX5 (arachidonate 5-lipoxygenase)
- ANXA13 (annexin A13)
- HSPA4L (heat shock protein family A (Hsp70) member 4 like)
- TRIM22 (tripartite motif containing 22)
- RPS27L (ribosomal protein S27 like)
- BAX (BCL2 associated X, apoptosis regulator)

Signature: StemCell_Chau09_32genes
Table 1. Direct transcriptional targets of p53
